Organism: Macaca mulatta
Source: Gene Ontology annotations
Aspect: molecular function
Evidence codes: IBA biological aspect of ancestor; IEA electronic annotation

Genes annotated directly (7):
- POP1: contributes to, IBA; IEA
- RPP30: contributes to, IEA
- POP5: contributes to, IEA | enables, IEA
- RPP38: contributes to, IBA; IEA
- PRORP (protein only RNase P catalytic subunit): enables, IEA; IBA
- POP7: contributes to, IEA
- RPP40: contributes to, IBA; IEA

GO term: ribonuclease P activity
Catalysis of the endonucleolytic cleavage of RNA, removing 5' extra nucleotides from tRNA precursor.
Identifier: GO:0004526
Synonyms: RNase P; tRNA 5' leader endonuclease activity
Parent terms: is a tRNA-specific ribonuclease activity; is a RNA endonuclease activity producing 5'-phosphomonoesters, hydrolytic mechanism
